Organism: Candida parapsilosis CDC317
Source: Gene Ontology annotations
Aspect: biological process
Evidence codes: IEA electronic annotation

Genes annotated directly (2):
- CPAR2_104170 (uncharacterized protein): acts upstream of or within, IEA
- CPAR2_303040: acts upstream of or within, IEA

Further genes annotated to more specific terms (1):
PHO113

GO term: thiamine metabolic process
The chemical reactions and pathways involving thiamine (vitamin B1), a water soluble vitamin present in fresh vegetables and meats, especially liver.
Identifier: GO:0006772
Synonyms: thiamin metabolic process; thiamin metabolism; thiamine metabolism; vitamin B1 metabolic process; vitamin B1 metabolism
Parent terms: is a primary alcohol metabolic process; is a thiamine-containing compound metabolic process
Child terms with annotated genes: thiamine biosynthetic process (2)
